Gene list: PMC6070530-41398 2018 200 MOESM3 ESM.xlsx-regional Cluster PFC-MSC-age-bin 8 MSC
Species: Homo sapiens
Database: Enrichr library Rummagene transcription factors
Study: PMC6070530
Set type: gene sets mined from supplementary tables of open-access papers
Resource: https://rummagene.com/

Genes (100):
GRM5, SMUG1, APC, GRIA1, SEMA5A, MAPK6, HAPLN1, PCSK1, TMEM141, TBL3, NR1D2, APOE, PPFIA2, RHOT1, KIT, SLC43A3, TRIM32, TPT1, MARCHF6, ERCC1, P4HA2, SLC6A1, MRPL38, TACC1, BUD31,
BMPR2, UTP4, TMED10, VPS13C, HEPACAM, MYH9, FTL, R3HDM1, MANBAL, CDK5R1, TAGLN3, ITPR2, TTYH1, CHN1, ADD1, ACBD7, SPP1, SRP72, ANK2, STAC, COPE, SPARCL1, NEGR1, ABCA5, NPC2,
SEZ6, RAB3C, GDA, H2BC18, PMP2, TAPBPL, CALCOCO2, FRY, FRAS1, PSMD1, EDNRB, ERGIC3, KRT14, DPP7, GPR155, NRXN1, TRPC4, JAK1, F3, APPL2, TPT1P8, ABCB1, NCAN, DCUN1D3, CNOT1,
PLAA, EDEM2, CSRNP3, GRAMD2B, ADSL, ZFAND2A, RAB27B, NTRK2, SNRNP25, NEBL, BASP1, RTN4RL1, GPR37L1, COPS2, LRP1, SLC6A16, ZNF436, SOX11, EML4, ILRUN, MC5R, PDGFRA, RAPGEF4, ARL6IP4, MLC1
